Organism: Homo sapiens
Source: Gene Ontology annotations
Aspect: biological process
Evidence codes: IDA direct assay; IEA electronic annotation

Genes annotated directly (5):
- OSBPL10 (oxysterol binding protein like 10): involved in, IDA PMID:36853333; IDA PMID:39106189; IEA
- OSBPL11 (oxysterol binding protein like 11): involved in, IDA PMID:39106189; IEA
- VAPB (VAMP associated protein B and C): involved in, IDA PMID:36853333
- VAPA (VAMP associated protein A): involved in, IDA PMID:39106189
- OSBPL9 (oxysterol binding protein like 9): involved in, IDA PMID:36853333; IDA PMID:39106189; IEA

Complexes and other annotated entities (1):
- OSBPL9 (oxysterol binding protein like 9): involved in, IDA PMID:36853333; IDA PMID:39106189; IEA

GO term: phospholipid transfer to membrane
The transfer of a phospholipid from its site of synthesis to the plasma membrane.
Identifier: GO:0006649
Parent terms: is a phospholipid transport; part of membrane organization
